Organism: Homo sapiens
Source: Harmonizome dataset Pathway Commons Protein-Protein Interactions
Set type: interacting protein
Association: protein-protein associations from low-throughput or high-throughput protein-protein interaction data
Measurement: association by data aggregation

Genes (1609):
PHB1 SCO2 CSTA DSTN MCM2 CABIN1 CSE1L MOGS TFCP2L1 GNPDA1 ACTB UBE2A FEN1 FLG2 ZYX ARF4 SCRIB RBM15B TIMM9 STIP1 ING2 C11orf58 CDKN1C F8 IGF2R
TRAF6 EHD1 HEXA HNRNPC MYL4 EXO1 MBD1 CBX1 U2AF1 PRDX5 H2BC21 XPNPEP1 MYL6B NDUFA9 DHX15 NAP1L4 RPA2 SMARCC2 MRPS28 WDR11 CHRAC1 H1-2 BAG6 EEF2 TRIM28
ALDH1B1 TUBB8 TOMM40 RPLP0 MAX THOC6 GSTO1 TUBA4A RBMX COX4I1 CDKN2A ZZZ3 DNAJA4 HNRNPA3 RFT1 IARS1 MSH2 TOMM70 HARS1 TIMM10 DNAJC7 DES PTGS2 USP26 SNRPF
DDX18 HNRNPF TNPO3 TRIM41 TNS2 SLC25A6 RPL22 WRN FN1 CLIC1 MYL12A XRCC6 MYH14 EHMT2 ATP5MG ACOT13 RPL19 RBM22 GABARAPL2 BZW2 MAPRE1 FANCI KAT5 RCC2 HSD17B10
GSTK1 ATP5PD NIPSNAP2 SMARCC1 DAB2 ITGA4 PLOD1 DNTTIP1 SMC3 SRSF4 DNAJC11 DPM3 LMNA MYO1E RFC4 HSPH1 PDLIM5 MMS19 AP2B1 LDHAL6A COPS7A KHSRP SMARCD1 STAT3 USO1
CDKN1A BLM RAB6A CCNA2 SAFB2 MDH2 VSNL1 RANBP1 APOBEC3B H3C15 SACM1L IQSEC1 PTER DNM2 IPO7 NR2F1 TMPO APMAP RAC2 PSMC6 XRCC5 CHTF18 HNRNPH2 IQGAP1 NAP1L1
TM9SF1 MIF CUL2 UHRF2 LAMP1 SUMO3 NR2F2 SEC22B PSMG2 EPRS1 UBXN1 KRT24 TTLL12 ENO2 BASP1 SERPINH1 SUMO2 PGRMC2 DNAJB12 HSPA1B TMEM205 TOMM22 H2BC12L ARHGDIB RPL6
AIRE TRAP1 PPIA IPO5 SNRPD1 TCOF1 EXOC4 RSU1 TP53I3 SLX4 SGTA RPS14 CFL1 CS BRCA2 SMC1A ATP2A2 TOP1 CCND1 HACD3 ACSS2 PGAM1 CTNNB1 UNC45A RBBP6
RPS10 KDM5C SQOR MAIP1 MAGED2 KCNH2 NOMO2 NHERF1 NAE1 SEPTIN7 HSPA8 CYB5R3 HNRNPAB TIRAP POLR2I SSR3 FARSB ATAD5 UBE2N SNAP23 PDHB KRT27 YEATS2 MDC1 RPS9
BRCA1 KIDINS220 GLUD2 WDR5 GIGYF1 COPB2 HBA2 H2BC17 USP15 BROX AURKB CCDC22 ATP5F1C ACOT8 CKAP5 NTPCR PA2G4 XRN2 MAPK1 PCLAF PSMB2 YWHAZ ATXN2L ATP5PO GFAP
TUBA1C CCDC85C RAB1B POLR1C RPL30 TACSTD2 RAD51 CUL4A TERF2 ATP1B3 OSBPL8 ZNF335 ANXA7 SF3A1 CAD ZCCHC8 ANP32B HUS1 TUBB4A SEC24B AP2M1 CDK6 AGO3 PRIM2 HMGB2
SFXN1 SLC16A1 ATP5PB S100A9 TUBB4B SMG1 KPNA2 FNTB EPB41 CALM1 MCL1 SH3GL2 ST13P4 GRWD1 HMGB3 TPT1 SAP130 NARS1 RPS24 CDK5RAP3 FAM186B MRTO4 CDIPT DCTN2 ALB
CSTF1 MAP7D1 GLUD1 ARID2 GAR1 DNAJA1 SLC25A18 DSG1 AICDA FANCE COPS8 ACTR3 FSCN1 GANAB BZW1 ZBTB1 VAC14 RHOC CASP10 VPS4A DIMT1 XPOT CDC25C ALYREF RPL18
RANBP2 SIN3A SPAG1 CDC45 GNE FLG EEF1D RBBP8 TXNDC5 HLA-B ERLIN2 AP3B1 FOXK1 SNRPA CD46 MCM4 COPS4 SAMHD1 ITGA5 CELF2 PARP1 PPP6C SND1 ARHGAP1 ATP1A1
WASF2 TPR MRPL44 DDX1 RBBP4 MYO6 TDG COQ8A NDUFAF3 DNTT TAF15 CDT1 BABAM1 SMC4 XRCC1 RPL7 RBMXL2 RBM12B HNRNPA2B1 ELMO1 RO60 SNRPC GTF2I MAP1B H2AC19
H1-5 EIF5A2 KRT10 SYNJ2BP ACACA PMS1 UBE2B LAP3 TGM3 SRP68 MAPK3 JUP CAMK2G RANBP9 RAB35 SNRPD3 CBS POLI SRP9 EEF1A2 TUBB6 FTSJ1 SART3 CAP1 NAT10
OTUB1 RAD18 DOK1 RAD23A ATP5F1A COPE HSP90B1 ERH LYPLAL1 NDUFS7 PKLR NME2P1 ELAVL1 RPL26 RIGI PELP1 USP1 DYNC1LI1 POLK TUBB3 IQGAP2 PKNOX1 TIMM13 STRBP AP2A2
IRAG1 RAP2B ALDH8A1 UBA52 BPNT1 TFG ELP3 POFUT2 PTCD3 HDAC2 STAT2 ATP2A3 CCNB1 MAD2L1 CUL5 SSR1 MX1 RPS11 MYC RAB10 ELOC LCP1 KRT1 GLMN IGF2BP3
ANAPC1 PPIB RIN2 HNRNPR ACTA2 CDK2 IRAK1 ZNF462 PLEC STK3 GTPBP4 COASY MCM5 CTPS1 HNRNPDL NCOA5 TFCP2 SF3B1 XPO7 PPP2R1B DRG1 SRPX EPB41L2 VPS35 PGRMC1
LIG1 TIA1 ANXA2 BAZ1B SRSF11 HNRNPM POLD1 HLTF TRIM25 RPL36 ASAH1 MIDEAS LTV1 UBE2L3 SV2A RPL23A KRT8 STK4 SRSF9 SNRPG LONP1 RCBTB1 GART GLS OXSR1
BAG2 COPA UBC EEF1B2 ACTA1 FERMT3 SLFN5 RPL5 PLAA DNAAF5 ZNF638 EFTUD2 PHB2 NDUFV2 SPTBN1 CHEK1 PICALM KRT75 COPG2 CUL4B PPP2R2A EMG1 ARF1 UBAC2 CHP1
MYL12B DDX5 ATP5MF RAP1B NME1 TCP1 SNU13 CDK4 EZR ERO1A CALU SLC25A13 MINPP1 IL17RB NAA15 POLR2A PTRH2 HM13 SF1 ALDOA ATP12A CLTC PFN1 ILF2 ATP6V1B2
RTN4 SDHA RAD9A ATXN10 MYDGF GNB3 TNFAIP1 EIF3L CANX ISG15 MYO1C RDX NNT SMCHD1 BARD1 RAC1 RELA AP3D1 HSP90AB2P EIF2S1 TLN1 SRP72 MRPS25 RPS25 RPL29
COX17 HELLS ENO1 MTCL3 CLIC2 DDX47 RCC1 RRP1 PEF1 UTRN PALB2 SEC23IP MYCBP2 RPS4Y1 SERPINB1 SUPT16H MDM2 GNB2 LRRC59 TECR BAG4 KPNB1 COXFA4 GRB2 POLL
FH SMAP2 SPTLC1 SUMO1 PPIF HNRNPH1 AUP1 NUP133 ACADVL LASP1 MTA2 YES1 GCN1 COMT PRPF6 RBM39 PRPF4 NPM1 SF3B2 SEPTIN2 PSMD13 CLTB NSMAF MDN1 SCN1A
TPM3 SHMT2 AP3S1 TMEM109 PLS1 HUWE1 TMEM160 TXN GLRX3 COMMD5 ZNG1F NOMO3 SRRM2 DHX9 RPS17 SRPRB NRF1 DLD ARPC3 WARS1 XPO1 SACK1F UBE3C CDK5 PSMB5
ASB8 MMRN1 L3MBTL1 POLR2B RBM14 NUP205 RPL11 TNPO1 IRAK2 FAHD1 ARHGEF4 POLDIP2 FLOT2 FECH MCM7 KRT5 CNP PRDX1 CCT7 POLD2 NUP210 MCC KRT78 KRT18 TIMM23
LGALS1 VDAC3 HSPA7 HNRNPA1 SIN3B ESYT2 TNPO2 RPL35A DEK TMED10 EEF1A1 EIF5A EPHA3 NCLN G6PD CAPZA1 LMNB1 KRT77 UBE2C MARS1 MAP4 IMMT GALE FANCA SNRNP200
STX4 BEND5 SETD3 SP1 SERPINB6 TIMM50 CD9 EIF3F BABAM2 GPN1 AP1B1 DENND3 CIZ1 SP3 AMPD1 CCDC47 MRPS34 DARS1 SIVA1 VDAC2 PSMB3 NDUFS3 ITGB4 MYH10 STARD10
MRPS11 CLNS1A SFN SMARCA4 SEPTIN9 ERCC8 FOXO3 KRT71 RALY PABPC4 ATG3 TSC22D1 CLOCK FUBP1 KHDRBS1 CCNO SCP2 PRDM16 CHAF1B EIF5B VPS26A ABL1 TRIM21 MYL6 TUBA3C
H2BC11 POLE2 CHD6 PRMT5 PGAM5 EPS15 AGR2 RYK PRKN EMD PSMD2 GADD45G VDAC1 TPI1 HSPA9 RFC5 TM9SF2 RAD17 MLLT11 ERP29 DHX30 PHGDH SEC61B FANCD2 PURA
COPS6 RPTN PDS5B CHTOP MBD2 LTN1 CA2 P4HB TALDO1 KLC4 AIFM1 PI4KA RPS2 SNX1 KBTBD3 CNOT1 CCT8 CLIC5 ATP6V1C1 DNAJA2 FAM162A SQSTM1 CLPX DAP3 ZWILCH
TARDBP OPA1 PIAS2 CKB EIF5 POLA1 SEC61A1 COPB1 DYNC1H1 PIAS1 SSBP1 ANXA5 DPM1 COPS3 TARS1 DCLRE1A RPS6 NFKB1 SLC25A12 VIM COG6 PTBP1 SRSF1 CORO1C UBE2D3
MYO1D SIRT1 POLR1A CLTCL1 TNRC6B PPP5C ABHD12 RPL3 APC UBE2V2 CD44 SLC2A1 RPL10A RPN1 ATG4B INO80E COPZ1 YWHAG SLC25A5 RPN2 MVB12A PRDX2 ZRANB3 LGALS3BP MARCKS
DDX17 YTHDF2 UNG HSPA4 AIMP2 TGM2 TK1 TFAM SELENBP1 SLC25A10 CHAF1A NOP56 TUBB1 ATP5MK RPL28 RCOR1 DTL HDAC1 CCT4 SAFB STOM GPI NADSYN1 GAPDH ATP6V1E1
COPS7B L1RE1 FLOT1 SRP14 HSPD1 MPP1 YBX3 HSPA5 GSTP1 NECAP2 FDFT1 FKBP8 NFATC2 RPL24 RPL7A DTYMK ARHGEF1 ITGAV QKI STX3 TPM1 FARSA IGHA1 CCT2 GPA33
IKBKE KRT16 EPN1 HDAC5 THOC1 RECQL5 USP10 ATF2 S100A8 ARL1 EWSR1 ERCC5 TKFC C18orf32 SSB LDHB RAD21 ACSL4 H2AX RAB15 DHRS7 OAT SYNGR1 RAB14 PLA2G4A
RPL35 MAGED1 CNN2 PSMD6 STOML2 CES2 RASSF5 NUCKS1 CAND1 BRD7 LETM1 NUCLEOLIN SERBP1 HNRNPH3 SMARCA1 MAP1A RFC3 UFL1 RFC1 TMX1 AP1G2 ARF6 POLN MRPL13 MRPS22
LGALS4 AKR1C1 UBE2O RPA3 TTC9C RCN2 AARS1 ARCN1 DAZAP1 SMARCE1 NEDD8 RBM12 FOLH1 RPL15 PARP2 ATRX CCT5 CYC1 ERCC6 MRPS6 RPL13 H3-4 ALG1 CDK1 RPS16
FAU HK1 PRDX6 ASPH TTF2 SFPQ SUB1 OSBP NUP93 SLC25A1 PRKCA RNH1 CORO1B EIF4A1 FNTA USP39 SEC31A TOR1AIP1 TOPBP1 MYO1F APEX2 KYAT3 ZMPSTE24 PDIA5 YAE1
CLPP RPS3A EP300 CBX3 MLF2 MYH11 SMAP1 PRPF8 PDIA3 MOV10 RPS26 SAR1A TUBB FAM91A1 PLCD3 RPS7 RPS23 CTCF ARID1A GADD45B RUVBL1 CLINT1 RAB7A PCBP1 KIF5B
SLC25A4 CAPZA2 PRPF39 U2AF2 RPL14 HNRNPU H2AC13 HADHB SLC25A3 YWHAH ECPAS NDUFAF4 TTC39B NGEF DLAT DIS3 PABPC1 PPP2CB UBA1 DMAP1 MTR RPL27A WDR48 EIF2A STUB1
EIF3K HNRNPL PPP6R3 XRCC4 AFDN CSTB RPS19 PSMD11 TMEM33 PYCR1 SEC23B MYBBP1A KRT13 NDUFA13 WNK1 CYB5B PUF60 CEPT1 UBE2M RASSF1 MAP1LC3A EIF4H LAMP2 USF2 LAS1L
SYNCRIP VCL IGKC H2AC1 PDCD6 CALR CCT6A HSPE1 POLH PSMG1 VRK1 HSPA1L EFHD2 GABARAP MYO1B RAB11B RAB11A PGM3 DHX8 TP53 CCDC124 HNRNPD CLEC4M AP2A1 NHP2
MRPS23 LRBA C11ORF48 PPP1CA SEC23A CSNK2B NUP155 ZNF207 FBH1 IQCB1 TUBG1 FAN1 HSPA6 RPSA ARPC4 FAM234A STK39 HLA-C FKBP4 MAP7 GMDS KRT2 LAMTOR1 FANCL HPF1
S100A11 DNAJB1 CPT2 PRPS2 PFKFB2 MSH5 IMPDH2 MSH6 MTHFD1L TKT MAT2A VAMP3 CDAN1 IDI1 RPS4X AFG3L2 RPL4 NAV3 TARS2 FBXO6 PTMA CHTF8 AHSA1 GSK3B STRN3
ZW10 MCCC2 C3 NCKAP1 RPLP2 CHMP2A ERCC4 INPP5D BCAP31 COPS2 ABCE1 ARRB1 NUP214 PLEK2 YME1L1 PRDX3 CHCHD6 PAICS PCBP2 LRPPRC DAD1 LMAN1 PSMA2 DDB1 SET
SRSF10 MUTYH MMP2 TAF1 GEMIN5 XPO4 DDX6 PDCD10 NR2F6 HNRNPUL1 TERF2IP NCBP1 MAP1S USP18 RPS5 ATP5F1D MAPK15 SRI PDAP1 TFAP4 CCL2 EEF1G CUL9 GLO1 MYH9
UBQLN1 SSRP1 H2AC6 CACYBP NOP58 RFC2 ACTN4 EXOSC2 RPL23 SNRNP70 NAT1 MTDH MRPS14 EHD4 MROH1 ACTN1 RPS15 RPL17 YWHAB CPSF7 GRPEL1 ATP6V1A ZBTB7A MLH1 CCT3
PGK1 PLIN3 HNRNPUL2 NDUFA8 PURB GCK WASF1 PSMA6 APEX1 QARS DSP NDUFA5 CASP3 HADHA CDC6 NFIC PRKAR2A NDUFA10 KLHL12 NONO REV1 ESYT1 ARL8A LRRK2 SPTAN1
DSCC1 COG1 DNMT1 NDUFB4 POLR2C ZHX3 ST13 MRE11 KMT5A DHX16 CAPG SLC25A22 MAP1LC3B NAPA MGMT SSR4 NUP160 ABCF1 PRMT1 RPS15A ILF3 PDIA4 NEDD4 HERC4 XPNPEP3
FLNC TTC1 DDX3X MTA3 ZNF326 UQCRC2 PTGES3 ITGB1 PDIA6 PRKCB CTNND1 PPA1 CPSF6 POLD3 MACF1 POLR2H AGO2 MYL1 POLR2G EPHX1 ANXA3 SENP3 RTCB UBD ARMC10
CPNE1 GTF3C5 EIF1B DDX11 ACTBL2 S100A10 PARP10 TUFM FCSK XPO5 SRSF2 ATP6V1H H2BC3 HSPBP1 CLPB RBM3 H2AZ2 ELOB PTPN1 KRT76 CLSPN PLCB3 DCTPP1 SRSF7 PPP2R1A
SHPRH KIN FANCG COPS5 CTBP1 RAE1 SMARCA5 RTRAF BMP2K KRT14 TOP2A RAN COX6C NUP107 DNM1L TRA2A EHMT1 SPRTN PDCD6IP RAB2B NEK1 XPC FAAH BAX KRT7
GGH UBQLN2 KCTD10 RBM15 POLR2D DDX41 THYN1 PFKL CTTN DNAJC10 UBE4B RAB5B CYFIP2 KARS1 MAPK8 PPL AHSG KRTCAP2 CYP2C8 IQGAP3 FLNA DIAPH1 CAPZB RPL8 RPS28
PKM TPM4 ANXA1 SHMT1 KEAP1 IGF2BP1 CCND3 MTHFD1 PSMB1 LDHA LUC7L2 AHNAK SMARCB1 RUVBL2 SMARCAD1 MME SNRPB DHRS7B EIF2S3 DNTTIP2 PRKDC PAFAH1B2 IFRD1 TMED2 BSG
RNF8 MSN POLM PYGB CYCS USP5 ZBTB7B RAB5C TUBA1A AXIN1 HMGA1 TTN FASN KRT9 NASP VAPA POTEH DGAT2L7P RACK1 KCTD13 PPP2CA ACTG1 CSNK2A2 CSK LMAN2
POLD4 MTAP SF3A3 CYFIP1 ATG7 SKP1 MCM6 PRKCI NOLC1 ACSL5 FUS SNX2 SNRPE ITGA2 GDI2 IRS4 SIPA1 RAB21 HSPG2 PDXK PSMA5 E2F3 C1QBP FOXK2 SEC24C
GNAI3 RPL21 GDI1 RPL13A HNRNPCL1 RNPS1 PNKD KIF2A PSMD5 FYCO1 SF3B3 YLPM1 PPID HNRNPK PCMT1 VASP ANXA11 SLC37A4 KNTC1 ALDH3A2 CUL1 AGO1 WIZ COPG1 CUL3
HSD17B12 HSPA4L UPF1 EIF3B LRRC47 YWHAE RPLP1 UBB SETDB1 RPS3 IPO4 PRPF19 SETMAR YWHAQ SLC1A5 GMPS SDF4 SUPT5H RPL38 DDX39B STXBP3 RPS27A RAB2A NACA BTAF1
DDOST RPL18A LSM12 M6PR GID8 POLB NIPSNAP1 APOBEC3C CARM1 SMARCA2 EGFR NDUFA2 POLR2E CHCHD3 ESRRA NFIA ANPEP VAT1 UBP1 SCAMP3 PPP1CC VPS28 PCYOX1 RPS27 SLC25A11
POLE MSH3 RPL12 PRPF3 RAD50 FIG4 OLA1 RPL31 KLC1 PLOD3 CPAP ARFGEF2 RPS13 MCM3 PTP4A3 RPL27 PIP4K2C FLNB LBR MATR3 NUDT1 HERC2 CSNK2A1 ACLY MTHFD2
ATP5PF PRPF38B NUDT21 ACTR1B HMGB1 YBX1 CLTA BUB3 HSPB1 SLC3A2 DDX20 ATG4A UQCRC1 USP7 PFKP COX5A TFRC HSP90AB1 DOCK7 ATP5F1B RPS8 RPS20 AIMP1 STAT1 ADNP
PPP2R5C PMS2 AHCY ILK HDAC6 ING1 TAGLN2 KRT31 SRSF3 TUBB2A SRRT NAPG NCAPG GTF3C3 HSP90AA1 RPA1 TIAL1 TMT1A COG4 NUP88 HNRNPA0 ZCCHC3 GADD45A STON2 COLGALT1
ARL2 S100A2 HAX1 KANK2 DHCR7 PDCD5 CALML5 PFKM TIMELESS

Gene list: PCNA
proliferating cell nuclear antigen. The protein encoded by this gene is found in the nucleus and is a cofactor of DNA polymerase delta. The encoded protein acts as a homotrimer and helps increase the processivity of leading strand synthesis during DNA replication. In response to DNA damage, this protein is ubiquitinated and is involved in the RAD6-dependent DNA repair pathway. Two transcript variants encoding the same protein have been found for this gene. Pseudogenes of this gene have been described on chromosome 4 and on the X chromosome. [provided by RefSeq, Jul 2008] (NCBI Entrez Gene Database, 5111)
Link: http://www.ncbi.nlm.nih.gov/gene/5111
